# absent trochlear nerve

Organism: Mus musculus
Source: Mouse Genome Informatics, Mammalian Phenotype annotations of single-gene genotypes

absence of the fourth cranial nerve, which normally carries the motor innervation of the superior oblique muscles of the eye

Genes whose perturbation gives this phenotype (4):
- En1 (engrailed 1): En1<tm1Alj>/En1<tm1Alj> PMID:7925010
- Nrp2 (neuropilin 2): Nrp2<Gt(GST039)Byg>/Nrp2<Gt(GST039)Byg> PMID:10707971
- Psph (phosphoserine phosphatase): Psph<tm1a(EUCOMM)Hmgu>/Psph<tm1a(EUCOMM)Hmgu>
- Sema3f (sema domain, immunoglobulin domain (Ig), short basic domain, secreted, (semaphorin) 3F): Sema3f<tm1.2Ddg>/Sema3f<tm1.2Ddg> PMID:12890759

Identifier: MP:0001064
Synonyms: absence of trochlear nerve; absent CN-IV nerve
Parent terms: is a abnormal trochlear nerve morphology
